# Flank Pain

Organism: Homo sapiens
Source: DisGeNET, all sources
Class: Sign or Symptom

Score 0.1 to 0.3 (5):
- CALR (calreticulin)
- JAK2 (Janus kinase 2)
- MPL (MPL proto-oncogene, thrombopoietin receptor)
- TBX18 (T-box transcription factor 18)
- TET2 (tet methylcytosine dioxygenase 2)

Score below 0.1, mostly text-mined (1):
AMBP

UMLS: C0016199
